Organism: Canis lupus familiaris
Source: Gene Ontology annotations
Aspect: molecular function
Evidence codes: IBA biological aspect of ancestor; IEA electronic annotation

Genes annotated directly (5):
- SLC35B4 (solute carrier family 35 member B4): enables, IBA; IEA
- SLC35D2 (solute carrier family 35 member D2): enables, IBA
- SLC35D1 (solute carrier family 35 member D1): enables, IBA
- SLC35G6 (solute carrier family 35 member G6): enables, IEA
- SLC35D4 (solute carrier family 35 member D4): enables, IEA

GO term: UDP-N-acetylglucosamine transmembrane transporter activity
Enables the transfer of a UDP-N-acetylglucosamine from one side of a membrane to the other. N-acetylglucosamine is a substance composed of N-acetylglucosamine, a common structural unit of oligosaccharides, in glycosidic linkage with uridine diphosphate.
Identifier: GO:0005462
Parent terms: is a pyrimidine nucleotide-sugar transmembrane transporter activity
